PCGF2 (polycomb group ring finger 2)
Homo sapiens, ChEA3 tissue library, hematopoietic

Content: genes co-expressed with the factor in samples of this tissue

Co-expressed genes (300):
CBARP, ARHGEF25, PDLIM4, HOXD8, SERPINH1, CTXN1, TMEM54, GLIS2, IRX2-DT, ANTXR1, HOXC9, PFN2, SNX7, TRNP1, FNDC4, SCARF2, PRRX2, CASKIN1, WLS, PTMS, UNC5B, VPS37D, CEP170B, TEAD1, ITGB5,
VAX2, FN1, PCBP4, SEPTIN10, PCOLCE, DAB2IP, ITGB1, FKBP10, NCS1, CNOT12, TUBB3, FSCN1, AMOTL2, FIBIN, SEMA3F, MYO1B, PACSIN3, FLNC, FSTL1, SIX2, TMEM198, HOXD4, DKK3, CHPF, CD276,
TENM3, NFE2L1, CDC42BPB, FBXL7, MAP1B, PLXNA1, SH3PXD2B, PPIC, DBN1, HOXC10, SLC26A10P, MMP2, MMP14, TPM2, PCDH18, SIX5, MRGPRF, AC009336.19, CRABP2, EPB41L1, LINGO1, HRCT1, MXRA7, NES, HEPH,
SPARC, SPRY4, CLMP, HSPB8, LUM, CCN1, COL1A1, EFEMP2, FOXD1, NUAK1, THY1, CCND1, IQCJ-SCHIP1, FAM131C, CDC42EP1, STC2, POPDC3, HOXC5, SHC1, TUBB2B, CAVIN1, NTM, GATA6, LURAP1L, GPC1,
RP11-834C11.12, B4GALNT4, DCN, AP1S1, IGFBP5, HSPB2-C11orf52, AGRN, FZD8, SOX9, NNMT, HPCA, COL5A2, ERRFI1, PERP, B4GALNT1, MTSS2, LAMC1, HOXC8, UCHL1, DDR2, TBX3, APP, ITGA11, TWIST1, LOXL1,
SMAD6, RCOR2, ARHGAP39, CISD3, MYL9, ABCA3, MXRA8, SFRP1, TBX2, PITX2, DVL1, EXT1, COL4A2, CRYAB, ADAMTS5, TMEM158, COL5A1, OLFM2, DOK4, ANXA2, LAMB1, GOLGA2P7, COL1A2, TEAD2, KLC2,
EPHA2, PTPRU, HTRA1, CDH24, NIBAN2, ADAMTS12, IGFBP6, TIMP2, CAVIN3, C1R, SNPH, ADIRF, ANKRD1, KRTAP1-5, CCNO, FHOD3, CA12, TPBG, IGFBP7, CDH11, SERPINE2, EMILIN1, DSTN, PCDHGC3, PLCG1,
CALD1, DKK1, FGF14, CTC-260F20.3, TMEM59L, PERM1, ARMCX2, RIMS4, PEA15, COL4A1, ENAH, PHLDA2, GRIN3B, RBFOX2, PDGFRB, MFGE8, CD151, SLC4A2, PTPN21, RCN3, COPZ2, WNT5B, NACC1, HOXD9, GNG12,
HMGA1P1, VASN, HSPA12A, B3GNT9, NQO1, MRC2, NLGN2, AC007192.4, CAV1, CAMSAP2, COL16A1, ATP5F1AP2, GIPC1, EFEMP1, DPYSL4, BAMBI, CBS, LPAR1, EN1, DAG1, ELOVL4, TREH, DIP2C, TWIST2, AFDN,
GDF1, KDELR2, SMARCA1, ADAMTS19, NCKAP1, SNAI2, FZD2, GAS6, RGMB, CAMSAP3, LTBP2, SHISA3, CH17-140K24.5, SERTAD4, ATN1, SLC1A1, C1QL4, PCDHA12, PSAT1, RAB11FIP5, DLG5, GLI3, TUSC3, HSPB1, RP11-746P2.3,
EDNRA, SLC39A14, BCHE, NYAP1, C11orf96, TSPAN4, ITGAV, CTC-360G5.8, COL11A1, KITLG, FGF7, PRSS12, TIMP3, MDK, CHAC1, COL6A1, BGN, GGN, LRIG3, MEX3A, RP11-5A19.5, DPT, EPAS1, NDST1, LRRC17,
FERMT2, GPR37, UBE2S, ISM1, SEZ6L2, NRCAM, GPRC5B, BDKRB2, TNC, EFS, ANGPTL2, DDTL, RPS6KA2, ADAMTS7, PYCR1, RP11-468E2.2, TIMP1, FAIM2, TGFBI, KIRREL1, FLG, HDLBP, CYB5R3, SP6, ZBTB45P2
